microRNA set: pigment metabolic process involved in pigmentation (GO:0043474)
Species: Homo sapiens
Database: miEAA, GO Annotations indirect mature

microRNAs (10):
- hsa-miR-124-3p
- hsa-miR-2355-5p
- hsa-miR-26b-5p
- hsa-miR-361-3p
- hsa-miR-4726-3p
- hsa-miR-484
- hsa-miR-6802-3p
- hsa-miR-6879-3p
- hsa-miR-6887-3p
- hsa-miR-769-3p
